mushroom body beta' middle layer
Drosophila melanogaster, Alliance of Genome Resources curated wild-type expression

Middle-most layer of the mushroom body beta' lobe.

Identifier: FBbt:00100270
Synonyms: beta'-m; beta'm; betam; mushroom body beta' middle stratum
Parent terms: is a mushroom body beta' lobe layer

Genes expressed here (1):
- amn (amnesiac): (adult stage, in situ reporter) PMID:18395827
